Organism: Homo sapiens
Source: Gene Ontology annotations
Aspect: molecular function
Evidence codes: IBA biological aspect of ancestor; IDA direct assay; IEA electronic annotation; IMP mutant phenotype; ISS sequence or structural similarity

Genes annotated directly (14):
- GDPD1 (glycerophosphodiester phosphodiesterase domain containing 1): enables, IMP PMID:27637550; IEA; IBA
- GDPD3 (glycerophosphodiester phosphodiesterase domain containing 3): enables, IMP PMID:27637550; IEA; IBA
- SMPDL3B (sphingomyelin phosphodiesterase acid like 3B): enables, IMP PMID:26095358; ISS; IBA; IEA
- PLCXD2 (phosphatidylinositol specific phospholipase C X domain containing 2): enables, IEA; IBA
- SMPDL3A (sphingomyelin phosphodiesterase acid like 3A): enables, IDA PMID:26783088; IDA PMID:28104755; IMP (has input 2'-3'-cGAMP(2-)) PMID:37890481; IBA
- SMPD3 (sphingomyelin phosphodiesterase 3): enables, IDA PMID:14741383; IEA
- PLCXD3 (phosphatidylinositol specific phospholipase C X domain containing 3): enables, IEA; IBA
- PLCXD1 (phosphatidylinositol specific phospholipase C X domain containing 1): enables, IEA; IBA
- ENPP7 (ectonucleotide pyrophosphatase/phosphodiesterase 7): enables, IDA PMID:16255717
- APEX2 (apurinic/apyrimidinic endodeoxyribonuclease 2): enables, IBA
- SMPD2 (sphingomyelin phosphodiesterase 2): enables, IDA PMID:10608884; IDA PMID:14741383
- ENPP6 (ectonucleotide pyrophosphatase/phosphodiesterase 6): enables, IDA PMID:15788404
- MPPED2 (metallophosphoesterase domain containing 2): enables, ISS; IEA
- APEX1 (apurinic/apyrimidinic endodeoxyribonuclease 1): enables, IDA PMID:11478795; IDA PMID:18973764; IBA

Genes annotated directly: enables, IEA (43):
- GDE1 (glycerophosphodiester phosphodiesterase 1)
- GDPD2 (glycerophosphodiester phosphodiesterase domain containing 2)
- GDPD4 (glycerophosphodiester phosphodiesterase domain containing 4)
- GDPD5 (glycerophosphodiester phosphodiesterase domain containing 5)
- GPCPD1 (glycerophosphocholine phosphodiesterase 1)
- MPPE1 (metallophosphoesterase 1)
- PDE10A (phosphodiesterase 10A)
- PDE11A (phosphodiesterase 11A)
- PDE1A (phosphodiesterase 1A)
- PDE1B (phosphodiesterase 1B)
- PDE1C (phosphodiesterase 1C)
- PDE2A (phosphodiesterase 2A)
- PDE3A (phosphodiesterase 3A)
- PDE3B (phosphodiesterase 3B)
- PDE4A (phosphodiesterase 4A)
- PDE4B (phosphodiesterase 4B)
- PDE4C (phosphodiesterase 4C)
- PDE4D (phosphodiesterase 4D)
- PDE5A (phosphodiesterase 5A)
- PDE6A (phosphodiesterase 6A)
- PDE6B (phosphodiesterase 6B)
- PDE6C (phosphodiesterase 6C)
- PDE7A (phosphodiesterase 7A)
- PDE7B (phosphodiesterase 7B)
- PDE8A (phosphodiesterase 8A)
- PDE8B (phosphodiesterase 8B)
- PDE9A (phosphodiesterase 9A)
- PLCB1 (phospholipase C beta 1)
- PLCB2 (phospholipase C beta 2)
- PLCB3 (phospholipase C beta 3)
- PLCB4 (phospholipase C beta 4)
- PLCD1 (phospholipase C delta 1)
- PLCD3 (phospholipase C delta 3)
- PLCD4 (phospholipase C delta 4)
- PLCE1 (phospholipase C epsilon 1)
- PLCG1 (phospholipase C gamma 1)
- PLCG2 (phospholipase C gamma 2)
- PLCH1 (phospholipase C eta 1)
- PLCH2 (phospholipase C eta 2)
- PLCL1 (phospholipase C like 1 (inactive))
- PLCL2 (phospholipase C like 2)
- PLCZ1 (phospholipase C zeta 1)
- TDP1 (tyrosyl-DNA phosphodiesterase 1)

Further genes annotated to more specific terms (33):
- SGMS2 (sphingomyelin synthase 2)
- CHRM5 (cholinergic receptor muscarinic 5)
- PHOSPHO1 (phosphoethanolamine/phosphocholine phosphatase 1)
- ENPP2 (ectonucleotide pyrophosphatase/phosphodiesterase 2)
- CNP (2',3'-cyclic nucleotide 3' phosphodiesterase)
- NOTUM (notum, palmitoleoyl-protein carboxylesterase)
- CHRM1 (cholinergic receptor muscarinic 1)
- BDKRB2 (bradykinin receptor B2)
- SGMS1 (sphingomyelin synthase 1)
- SMPD4 (sphingomyelin phosphodiesterase 4)
- PLD2 (phospholipase D2)
- CCR5 (C-C motif chemokine receptor 5)
- PDIA3 (protein disulfide isomerase family A member 3)
- TDP2 (tyrosyl-DNA phosphodiesterase 2)
- PLD6 (phospholipase D family member 6)
- PDE6H (phosphodiesterase 6H)
- ENPP3 (ectonucleotide pyrophosphatase/phosphodiesterase 3)
- CCR1 (C-C motif chemokine receptor 1)
- FICD (FIC domain protein adenylyltransferase)
- GPLD1 (glycosylphosphatidylinositol specific phospholipase D1)
- NAPEPLD (N-acyl phosphatidylethanolamine phospholipase D)
- MPPED1 (metallophosphoesterase domain containing 1)
- CHRM3 (cholinergic receptor muscarinic 3)
- PLD1 (phospholipase D1)
- F2RL2 (coagulation factor II thrombin receptor like 2)
- SMPD1 (sphingomyelin phosphodiesterase 1)
- ENPP1 (ectonucleotide pyrophosphatase/phosphodiesterase 1)
- PDE6G (phosphodiesterase 6G)
- ADPRM (ADP-ribose/CDP-alcohol diphosphatase, manganese dependent)
- FAN1 (FANCD2 and FANCI associated nuclease 1)
- PRUNE1 (prune exopolyphosphatase 1)
- CCL5 (C-C motif chemokine ligand 5)
- EDNRA (endothelin receptor type A)

GO term: phosphoric diester hydrolase activity
Catalysis of the hydrolysis of a phosphodiester to give a phosphomonoester and a free hydroxyl group.
Identifier: GO:0008081
Parent terms: is a phosphoric ester hydrolase activity
Child terms with annotated genes: cyclic-nucleotide phosphodiesterase activity (29); phosphodiesterase I activity (5); C-type glycerophospholipase activity (33); D-type glycerophospholipase activity (6); sphingomyelin phosphodiesterase activity (6); glycerophosphodiester phosphodiesterase activity (5); tyrosyl-RNA phosphodiesterase activity (1); protein adenylylhydrolase activity (1); glycerophosphocholine phosphodiesterase activity (2); glycerophosphocholine cholinephosphodiesterase activity (1); alkylglycerophosphoethanolamine phosphodiesterase activity (1); glycerophosphoinositol inositolphosphodiesterase activity (1); glycerophosphoinositol glycerophosphodiesterase activity (1); GPI-mannose ethanolamine phosphate phosphodiesterase activity (1); tyrosyl-DNA phosphodiesterase activity (2); phosphodiesterase activity, acting on 3'-phosphoglycolate-terminated DNA strands (1)
